Diminished tissue dihydropteridine reductase activity
Homo sapiens, Human Phenotype Ontology gene annotations

Concentration or activity of dihydropteridine reductase (EC 1.6.99.7) below the lower limit of normal. This enzyme can be measured in multiple tissues including leukocytes and erythrocytes.

Identifier: HP:6000966
Parent terms: is a Abnormal tissue enzyme concentration or activity

Genes with this phenotype in their diseases (1):
- QDPR (quinoid dihydropteridine reductase): dihydropteridine reductase deficiency (OMIM:261630, 2/2)
